Organism: Mus musculus
Source: Alliance of Genome Resources disease annotations
Evidence codes: IEA electronic annotation

Associated genes (1):
- Slc38a3 (solute carrier family 38, member 3): implicated via orthology, IEA based on SLC38A3 (Hsa)

Disease: developmental and epileptic encephalopathy 102
A developmental and epileptic encephalopathy characterized by global developmental delay and severe to profoundly impaired intellectual development with inability to walk or speak that has material basis in homozygous or compound heterozygous mutations in the SLC38A3 gene on chromosome 3p21.
Identifier: DOID:0070388
Synonyms: DEE102; early infantile epileptic encephalopathy 102
Parent terms: is a autosomal recessive disease; is a developmental and epileptic encephalopathy
